Set: KEGG_OLFACTORY_TRANSDUCTION
Species: Homo sapiens
Database: MSigDB 2026.2.Hs, KEGG legacy pathways
Description: Olfactory transduction. Within the compact cilia of the olfactory receptor neurons (ORNs) a cascade of enzymatic activity transduces the binding of an odorant molecule to a receptor into an electrical signal that can be transmitted to the brain. Odorant molecules bind to a receptor protein (R) coupled to an olfactory specific Gs-protein (G) and activate a type III adenylyl cyclase (AC), increasing intracellular cAMP levels. cAMP targets an olfactory-specific cyclic-nucleotide gated ion channel (CNG), allowing cations, particularly Na and Ca, to flow down their electrochemical gradients into the cell, depolarizing the ORN. Furthermore, the Ca entering the cell is able to activate a Ca-activated Cl channel, which would allow Cl to flow out of the cell, thus further increasing the depolarization. Elevated intracellular Ca causes adaptation by at least two different molecular steps: inhibition of the activity of adenylyl cyclase via CAMKII-dependent phosphorylation and down-regulation of the affinity of the CNG channel to cAMP.Longer exposure to odorants can stimulate particulate guanylyl cyclase in cilia to produce cGMP and activate PKG, leading to a further increase in amount and duration of intracellular cAMP levels, which may serve to convert inactive forms of protein kinase A (PKA2) to active forms (PKA*). As part of a feedback loop, PKA can inhibit the activation of particulate guanylyl cyclase.
Exact source: hsa04740

Members (389):
ADCY3, ARRB2, CALM1, CALM2, CALM3, CALML3, CALML5, CALML6, CAMK2A, CAMK2B, CAMK2D, CAMK2G, CLCA1, CLCA2, CLCA4, CNGA3, CNGA4, CNGB1, GNAL, GRK3, GUCA1A, GUCA1B, GUCA1C, GUCY2D, OR10A2,
OR10A3, OR10A4, OR10A5, OR10A6, OR10A7, OR10AD1, OR10AG1, OR10C1, OR10G2, OR10G3, OR10G4, OR10G7, OR10G8, OR10G9, OR10H1, OR10H2, OR10H3, OR10H4, OR10H5, OR10J1, OR10J3, OR10J5, OR10K1, OR10K2, OR10P1,
OR10Q1, OR10R2, OR10S1, OR10T2, OR10V1, OR10X1, OR10Z1, OR11A1, OR11G2, OR11H1, OR11H4, OR11H6, OR11L1, OR12D2, OR12D3, OR13A1, OR13C2, OR13C3, OR13C4, OR13C5, OR13C8, OR13C9, OR13D1, OR13F1, OR13G1,
OR13H1, OR13J1, OR14A16, OR14C36, OR14I1, OR14J1, OR1A1, OR1A2, OR1B1, OR1C1, OR1D2, OR1D4, OR1D5, OR1E1, OR1E2, OR1F1, OR1G1, OR1I1, OR1J1, OR1J2, OR1J4, OR1K1, OR1L1, OR1L3, OR1L4,
OR1L6, OR1L8, OR1M1, OR1N1, OR1N2, OR1Q1, OR1S1, OR1S2, OR2A1, OR2A12, OR2A14, OR2A2, OR2A25, OR2A4, OR2A42, OR2A5, OR2A7, OR2AE1, OR2AG1, OR2AG2, OR2AK2, OR2AT4, OR2B11, OR2B2, OR2B3,
OR2B6, OR2C1, OR2C3, OR2D2, OR2D3, OR2F1, OR2F2, OR2G2, OR2G3, OR2G6, OR2H1, OR2H2, OR2J2, OR2J3, OR2K2, OR2L13, OR2L2, OR2L3, OR2L8, OR2M2, OR2M3, OR2M4, OR2M5, OR2M7, OR2S2,
OR2T1, OR2T10, OR2T11, OR2T12, OR2T2, OR2T27, OR2T29, OR2T3, OR2T33, OR2T34, OR2T4, OR2T5, OR2T6, OR2T8, OR2V2, OR2W1, OR2W3, OR2Y1, OR2Z1, OR3A1, OR3A2, OR3A3, OR4A15, OR4A16, OR4A47,
OR4A5, OR4B1, OR4C11, OR4C12, OR4C13, OR4C15, OR4C16, OR4C3, OR4C45, OR4C46, OR4C6, OR4D1, OR4D10, OR4D11, OR4D2, OR4D5, OR4D6, OR4D9, OR4E2, OR4F15, OR4F16, OR4F17, OR4F3, OR4F4, OR4F5,
OR4F6, OR4K1, OR4K13, OR4K14, OR4K15, OR4K17, OR4K2, OR4K5, OR4L1, OR4M1, OR4M2, OR4N2, OR4N4, OR4N5, OR4P4, OR4Q3, OR4S1, OR4S2, OR4X1, OR4X2, OR51A2, OR51A4, OR51A7, OR51B2, OR51B4,
OR51B5, OR51B6, OR51D1, OR51E1, OR51E2, OR51F1, OR51F2, OR51G1, OR51G2, OR51I1, OR51I2, OR51L1, OR51M1, OR51Q1, OR51S1, OR51T1, OR51V1, OR52A1, OR52A5, OR52B2, OR52B4, OR52B6, OR52D1, OR52E2, OR52E4,
OR52E6, OR52E8, OR52H1, OR52I1, OR52I2, OR52J3, OR52K1, OR52K2, OR52L1, OR52M1, OR52N1, OR52N2, OR52N4, OR52N5, OR52R1, OR52W1, OR56A1, OR56A3, OR56A4, OR56A5, OR56B1, OR56B4, OR5A1, OR5A2, OR5AC2,
OR5AK2, OR5AN1, OR5AP2, OR5AR1, OR5AS1, OR5AU1, OR5B12, OR5B17, OR5B21, OR5B3, OR5C1, OR5D13, OR5D14, OR5D16, OR5D18, OR5F1, OR5H2, OR5H6, OR5I1, OR5J2, OR5K1, OR5K2, OR5L1, OR5L2, OR5M1,
OR5M10, OR5M11, OR5M3, OR5M8, OR5M9, OR5P2, OR5P3, OR5T1, OR5T2, OR5T3, OR5V1, OR6A2, OR6B1, OR6B2, OR6B3, OR6C1, OR6C2, OR6C3, OR6C4, OR6C6, OR6C65, OR6C68, OR6C70, OR6C74, OR6C75,
OR6C76, OR6F1, OR6K2, OR6K3, OR6K6, OR6M1, OR6N1, OR6N2, OR6Q1, OR6S1, OR6T1, OR6V1, OR6X1, OR6Y1, OR7A10, OR7A17, OR7A5, OR7C1, OR7C2, OR7D2, OR7D4, OR7E24, OR7G1, OR7G2, OR7G3,
OR8A1, OR8B12, OR8B4, OR8B8, OR8D1, OR8D2, OR8D4, OR8G1, OR8G2P, OR8G5, OR8H1, OR8H2, OR8H3, OR8I2, OR8J1, OR8J3, OR8K1, OR8K3, OR8K5, OR8S1, OR8U1, OR8U3, OR8U8, OR9A2, OR9A4,
OR9G1, OR9G4, OR9I1, OR9K2, OR9Q1, OR9Q2, PDC, PDE1C, PRKACA, PRKACB, PRKACG, PRKG1, PRKG2, PRKX
